GO term: negative regulation of mesenchymal cell apoptotic process involved in metanephros development
Species: Rattus norvegicus
Database: Gene Ontology annotations
Description: Any process that stops, prevents or reduces the frequency, rate or extent of mesenchymal cell apoptotic process involved in metanephros development.
Identifier: GO:1900212
Synonyms: down regulation of mesenchymal cell apoptosis involved in metanephros development; down-regulation of mesenchymal cell apoptosis involved in metanephros development; downregulation of mesenchymal cell apoptosis involved in metanephros development
Parent terms: is a negative regulation of apoptotic process involved in development; is a negative regulation of mesenchymal cell apoptotic process
Regulates: negatively regulates mesenchymal cell apoptotic process involved in metanephros development
Aspect: biological process
Evidence codes: ISO sequence orthology

Genes annotated directly (2):
- Hnf1b (HNF1 homeobox B): acts upstream of or within, ISO
- Wt1 (WT1 transcription factor): acts upstream of or within, ISO
